Organism: Homo sapiens
Source: ChEA3 tissue library, upper GI
Content: genes co-expressed with the factor in samples of this tissue

Co-expressed genes (300):
PON3, PHACTR2, AC008753.3, SLC6A5, RPLP1P6, GUCY1A1, BNC2, BCL9, PHB1P19, RAB28P3, CCDC188, AARS2, EPPIN, RP1-13D10.3, HSPE1P13, RP11-561N12.6, RP11-927P21.12, SYCP1, RP13-279N23.2, RAB28P2, UBE2NL, RP11-398A8.1, RP11-111A24.2, CTC-425K20.1, RP11-143E21.1,
CENPIP1, KLRG1, TGIF1P1, SLC9C1, HNRNPA1P5, AC111200.2, HNRNPA1P6, AC005488.11, PLEKHM1P1, FABP5P3, POLI, CCDC83, CDKAL1, ZNF260, QKI, IPO8P1, NIFKP6, EEF1AKMT3, TAS2R18P, AP000350.6, SH3GL1P3, TIGD4, MMP2, LAT2, LHX4,
RPS16P8, ALDOAP1, ADAMDEC1, ERC2, RPL23AP73, ATP1A2, AC006014.8, LL0XNC01-116E7.1, ABC7-42404400C24.1, RPL3P10, RP11-296A18.5, MFSD1P1, NAA16, RP11-745A24.1, SGMS2, HNRNPCP8, DBIL5P2, RP11-368M16.3, RPL22P22, TMEM68, OMD, GAL3ST1, RIF1, PKP2, RP13-650G11.1,
YTHDF2P1, TUBGCP3, PLPP7, XXBAC-B444P24.10, AP000936.1, NR4A3, IGHVII-20-3, GLI2, KCNRG, RP11-307E17.11, PLCB1, RPL35AP31, AP003068.18, RP13-15M17.1, ADAMTS2, PARP6, FNDC9, TESK2, BRF1, GPR62, CCBE1, RNF216, MRNIP, AC241377.1, CRLF2,
CYP7B1, RPLP1P11, TIMM8BP2, CTD-2311M21.2, UBE2D3P1, AC074367.1, SPDYE4, PGAP1, TAS2R12P, CNIH3, TMED11P, ILDR2, PCDHB6, RPL34P23, RPL39L, LACTB, NFAT5, AL356053.1, RP11-1134I14.2, CLEC2B, KRT18P61, RPL7AP28, CGRRF1, PIK3CA, RFTN1,
SETP21, ATE1OSP, PRADC1, USP34, CWF19L2, RPL37P3, RPL31P7, CDC40, RANP4, GTF2F2, SLC38A4, DENND2A, KANK2, ZNF239, METTL15P3, ZDBF2, RPS26P47, FZD8, LYRM1, RP11-977G19.10, CH507-152C13.4, SIGLEC8, MTCYBP12, CPNE6, HNRNPCP2,
RP11-624D20.1, ZNF493, ADAMTS1, KALRN, GUSBP9, FGF13, RP4-657E11.10, PIK3C2A, RGS3, INTS4, RPL9P32, RP11-436J20.1, ACOT8, AC013470.8, AC092933.4, PRELID2, ZNF17, SLC43A1, ACP6, PTPN20, RP11-77G22.2, ANGPTL1, PDGFRA, NRBF2, DST,
KCTD16, NPIPB7, RP11-433A19.2, RPSAP21, EBF3, RPL23AP48, CFAP53P1, RP11-124L9.6, PDE12, RP5-961K14.2, RPL37P15, TMEM135, CTC-539A10.7, ATM, CEP76, NOXO1, ABCA6, SVIP, DCHS2, RP11-874G11.1, CTD-2583A14.11, B3GNT9, HPSE2, PPM1B, CAB39L,
SDHAP3, RP11-864N7.2, RP11-139K1.2, AC136616.1, ZFRP1, RP11-192C21.1, RP11-312A15.3, GAB3, CEP350, RPL7AP15, ITPR1, TBC1D25, WASH7P, SLIT2, SNTG2, CTD-2375G15.1, AC007326.1, ZKSCAN8P1, ZNG1A, LVRN, KLF6, ARSB, RP11-106J23.1, RPSAP29, HRH3,
MTND1P9, FBLN2, RP11-458F8.3, C9, PRKCA, EIF5A2P1, AC004967.7, CRELD2, RPL35AP33, MST1L, RP11-463D19.2, AFG2A, MTRNR2L11, HTRA3, DDX25, MAGEA10, SLC26A10P, SIKE1, LSM12P1, HNRNPA1P23, RP11-321N4.5, CTD-2083E4.5, PEAK1, TUT4, EPHA7,
MTND1P10, TMEM18, UAP1, OR6R2P, APBA1, RNF112, MBNL1, CHMP2B, CSNK1G3, CLEC4E, CTD-2161E19.1, NT5C, ARHGAP20, TANC1, RP11-690G19.4, BNIP1, WDR36, DCDC2C, RP11-124L9.2, PDE5A, ARHGAP10, RP11-319C21.1, MTCYBP28, RANBP6, HMCN1,
ARHGAP42, BCL2L15, RDH16, SHF, JAKMIP2, DNM1P34, PKHD1L1, GPRASP3, CYP20A1, INSR, TCEAL1, RP11-925D8.1, RPS2P32, MYO9A, KIF13A, ZNF525, FBN1, ST3GAL6, NOAZFP, CCND3P1, COL4A3, RPL36P4, HUNK, KLHL15, TCF12

Transcription factor: ZFPM2 (zinc finger protein, FOG family member 2)
